Organism: Danio rerio
Source: FishEnrichr library GO Biological Process GeneRIF Predicted zscore
Set type: genes predicted for the term from their co-expression with genes already linked to it

Genes (93):
- abcc6a (ATP binding cassette subfamily C member 6a)
- ackr3b (atypical chemokine receptor 3b)
- acvrl1 (activin A receptor like type 1)
- ahr2 (aryl hydrocarbon receptor 2)
- anxa3a (annexin A3a)
- aqp3a (aquaporin 3a)
- arf1 (ARF GTPase 1)
- bmp2a (bone morphogenetic protein 2a)
- boc (BOC cell adhesion associated, oncogene regulated)
- cav1 (caveolin 1)
- cavin1b (caveolae associated protein 1b)
- cd2ap (CD2 associated protein)
- cebpa (CCAAT enhancer binding protein alpha)
- cemip2 (cell migration inducing hyaluronidase 2)
- cfl1l (cofilin 1 (non-muscle), like)
- cldnb (claudin b)
- col10a1a (collagen, type X, alpha 1a)
- col12a1a (collagen, type XII, alpha 1a)
- col12a1b (collagen, type XII, alpha 1b)
- col1a1a (collagen, type I, alpha 1a)
- col1a1b (collagen, type I, alpha 1b)
- crabp2a (cellular retinoic acid binding protein 2, a)
- creb3l2 (cAMP responsive element binding protein 3 like 2)
- ctsk (cathepsin K)
- dlx3b (distal-less homeobox 3b)
- dusp6 (dual specificity phosphatase 6)
- enpp1 (ectonucleotide pyrophosphatase/phosphodiesterase 1)
- enpp2 (ectonucleotide pyrophosphatase/phosphodiesterase 2)
- entpd1 (ectonucleoside triphosphate diphosphohydrolase 1)
- ephb4b (eph receptor B4b)
- erbb3a (erb-b2 receptor tyrosine kinase 3a)
- flna (filamin A, alpha (actin binding protein 280))
- foxc1a (forkhead box C1a)
- foxc1b (forkhead box C1b)
- foxq1a (forkhead box Q1a)
- fzd2 (frizzled class receptor 2)
- gadd45aa (growth arrest and DNA damage inducible alpha a)
- gcm2 (GCM transcription factor 2)
- grhl1 (grainyhead like transcription factor 1)
- id3 (inhibitor of DNA binding 3)
- ifi30a (IFI30 lysosomal thiol reductase a)
- ifitm5 (interferon induced transmembrane protein 5)
- inppl1a (inositol polyphosphate phosphatase like 1a)
- itpr3 (inositol 1,4,5-trisphosphate receptor, type 3)
- jag1b (jagged canonical Notch ligand 1b)
- jupa (junction plakoglobin a)
- kitlga (kit ligand a)
- klf2b (KLF transcription factor 2b)
- klf6a (KLF transcription factor 6a)
- kremen1 (kringle containing transmembrane protein 1)
- krt8 (keratin 8)
- lamb1a (laminin subunit beta 1a)
- lum (lumican)
- mmp14a (matrix metallopeptidase 14a (membrane-inserted))
- mmp14b (matrix metallopeptidase 14b (membrane-inserted))
- mmp2 (matrix metallopeptidase 2)
- myb (MYB proto-oncogene, transcription factor)
- myh9a (myosin, heavy chain 9a, non-muscle)
- naca (nascent polypeptide associated complex subunit alpha)
- net1 (neuroepithelial cell transforming 1)
- nme2b.1 (NME/NM23 nucleoside diphosphate kinase 2b, tandem duplicate 1)
- osr1 (odd-skipped related transcription factor 1)
- p4ha2 (procollagen-proline, 2-oxoglutarate 4-dioxygenase (proline 4-hydroxylase), alpha polypeptide 2)
- pak2a (p21 protein (Cdc42/Rac)-activated kinase 2a)
- pard6gb (par-6 family cell polarity regulator gamma b)
- pax9 (paired box 9)
- prp
- ptbp1a (polypyrimidine tract binding protein 1a)
- ptgdsb.1 (prostaglandin D2 synthase b, tandem duplicate 1)
- ptgs2a (prostaglandin-endoperoxide synthase 2a)
- rac2 (Rac family small GTPase 2)
- rgs2 (regulator of G protein signaling 2)
- rpl3 (ribosomal protein L3)
- rpl5a (ribosomal protein L5a)
- runx2b (RUNX family transcription factor 2b)
- runx3 (RUNX family transcription factor 3)
- scinlb (scinderin like b)
- slc26a2 (solute carrier family 26 member 2)
- snx5 (sorting nexin 5)
- sparc (secreted protein, acidic, cysteine-rich (osteonectin))
- tfap2c (transcription factor AP-2 gamma (activating enhancer binding protein 2 gamma))
- tgfb3 (transforming growth factor, beta 3)
- tlr5b (toll-like receptor 5b)
- tnfrsf1a (tumor necrosis factor receptor superfamily, member 1a)
- tp53bp2a (tumor protein p53 binding protein, 2a)
- tp63 (tumor protein p63)
- twist3 (twist3)
- vclb (vinculin b)
- wls (Wnt ligand secretion mediator)
- wnt5a (wingless-type MMTV integration site family, member 5a)
- wnt5b (wingless-type MMTV integration site family, member 5b)
- yap1 (Yes1 associated transcriptional regulator)
- ybx1 (Y box binding protein 1)

Gene list: myeloid cell development (GO:0061515)
